# HEC251

Organism: Homo sapiens
Source: Harmonizome dataset CCLE Cell Line Gene Expression Profiles
Set type: cell line
Association: gene-cell line associations by differential expression of gene across cell lines
Measurement: gene expression by microarray

cell line derived from endometrium (Cancer Cell Line Encyclopedia)

High expression (265):
CLDN16, ZBBX, MARCHF1, ITGB6, SLC14A2, CFAP47, ARMC3, CILP, PKD2L2, NRCAM, S100A5, TMEM161B, DNAJB11, EIF4A2, CDC50A, GFM2, OSBPL11, RXFP1, FAM81B, CFAP126, KCNH7, PLAC8L1, LOC100505650, PRKCI, ZSCAN12P1,
MSR1, TMEM50B, FCHO2, FIGN, CETN2, NMD3, LOC100505776, CCDC146, IVNS1ABP, PDIA3, LOC100506473, SLC30A5, SEC22A, RASL12, API5, SPON1, KLRA1P, MACROD2, AFF4, ADGRF2P, CERT1, POLK, SLC60A2, FGF18, CFAP91,
EZR, EMX2, RAB11FIP2, STAG1, NUDT9, FXR1, SELENOT, RPS23, CD46, MANF, OPRPN, U2SURP, ADAM10, ANKRD13C, PBOV1, WNT7A, PHACTR2, TRHDE, PSORS1C3, VAV3, STX18, NEK11, AIMP1, WWC2, SLC6A12,
SNX24, ZNF311, SEPTIN8, SCGB2A1, DEPDC1B, MIER1, TRAV30, ANXA2P3, ZBED2, TSN, DDX4, DRC1, IDI2-AS1, TMEM39A, SLC30A2, LINC00458, CDH6, CIMAP3, ERP44, PTH2R, DNAJB7, RMP64, ALPL, SYCP3, LOC100129098,
H4C5, DNM3, NCALD, FAM24A, DNAJC28, ANKRD2, ASIP, UTS2, TDRP, SPEM1, MFSD8, HSP90B1, UBE2U, DNAH7, HSPA5, HYDIN, UCA1, PNLDC1, C5orf63, HOMER1, EFNA5, DNAJB13, ABHD13, FMR1, LINC00472,
CEP70, TRAM1L1, ZCCHC9, FOXJ1, ZNF474, H2AC15, HCG9, UTP15, ATP2B2, INTU, TTC14, OR1F2P, RNF180, TMEM167A, LINC01023, MOGAT1, AGGF1, TSPAN16, RPL32P3, PACRGL, TMEM139, ZSCAN12, AADACL2, POLM, LOC100506071,
KPNA1, SPATA1, PABPC4L, DDIT3, CAMK2D, TGM4, IQCB1, ADGRL2, TSSK2, ECT2, RYK, PDIA6, SKIL, MCTP1, LOC100505782, CAST, TRA2B, NPHP1, HECTD2, SPMAP1, MFAP3, DMP1, SLC30A7, ITGB8, MYNN,
GLRB, CCDC198, IGF2BP3, MTX3, GXYLT1, IGFALS, CCDC39, ITGB1BP2, RNF13, ERVMER34-1, IQCH, S100A7A, NAA50, ACSM3, DCAF12L1, GUCA1C, DOK7, SCGB1D2, PREX2, USP33, SLC33A1, TEKT2, GOLGA4, APLP2, OR2F1,
LMAN1, PLXND1, LOC100507389, TTC12, SLC30A1, DNAI7, NAA35, FNDC3B, ARK2N, MCMDC2, AQP5, TMEM41B, SEL1L, SMIM5, ACADL, ENDOU, ADGRE3, RASSF9, GDA, SNX2, CCNL1, RIOK2, MISO1, UXS1, TMEM86A,
IFNE, SELENOK, CHCHD6, CNDP2, TCAM1P, CD164, LINC00540, SENP2, SCGB2A2, EIF2A, AFAP1L2, CDK7, FBN2, ELMOD2, MFN1, MCU, SPMIP2, NRAD1, SPZ1, OPA1, PRTG, NOP14-AS1, AQP6, SOSTDC1, TSPAN12,
NSUN7, SKIC3, LTF, CRYGS, WFDC5, TUSC7, MEIS1, RAPGEF3, RBP4, RFC4, MDH1B, PARD3B, SCAMP1, IFNA1, POU5F1P3

Low expression (194):
C5orf15, LENG1, FXYD1, TBC1D10B, FBXL9P, SMG5, ISLR2, LOC100268168, ARHGAP35, NTSR1, SELENOO, ACY3, ZNF710, NDST4, TNK2, CEP250, SBF1, PPIL2, OR2C1, ZNF341, IL36G, IGFL1, C14orf93, ACBD6, PDHA1,
MINDY1, SYN3, MAP3K11, NDE1, MTNR1A, NAIF1, TMPRSS13, PDE6D, CPN2, SCO2, IFT27, ANKRD24, FZD1, SMARCC2, PROSER3, AP5S1, MPND, DACT2, RHOBTB2, TSC22D4, SLC25A22, FAM219A, TAOK3, FAM89B, ZNF444,
LDHD, MAML1, CENPB, ZNF586, OR2L13, MAPRE2, CSF1R, HIVEP1, PFKFB1, ZDHHC1, CD300LB, CIAO3, LANCL2, TP53TG1, ZNF135, WIPF2, GNB2, SPATA3, SAP30, IBA57, HYKK, LOC100506286, TBC1D13, HNRNPUL1, ABCG5,
CHRNG, SFXN5, FEV, SHBG, VAMP1, FBXO27, VPS4A, TECPR1, LOC283887, ZDHHC24, CITED1, FBXL15, UPRT, MBLAC1, PTH2, KCTD2, NELFB, COX20, REX1BD, KIAA0319L, RYR1, IPO13, TMEM229B, NCOA6, MRPL41,
LY6G6E, SNX8, OPN3, CDC25B, DNLZ, BICRA, DVL2, TTLL12, CDH20, GRB2, FBRS, PGLYRP1, TTC31, UXT, ASMT, FOXK1, CLEC4F, MYOM3, SMAP2, CPB1, AGFG2, METTL21EP, SLC66A3, UBALD1, KEAP1,
TRAPPC14, ZNF609, ECI2, PEX19, SPATA24, MED25, NSD1, YY1, STK39, ZNF548, FZR1, LOC440434, PNLIPRP2, TBC1D22A, TRERF1, TTL, DUSP13B, ARHGDIA, TGOLN2, FCGBP, AHCYL2, MTA2, OPA3, MTCL2, ALDH4A1,
ENDOD1, PGAP6, DLGAP4, ARFRP1, AP5Z1, ACD, HPCAL1, RAVER1, AIFM2, HTN1, CYP39A1, THRA, TYK2, EMG1, LOC339685, MED16, SF3B2, DPEP1, PKDCC, H2BC1, BAHD1, ADAM11, THAP8, CISD3, TBX10,
ZNF653, PORCN, ZNF211, ABL1, TSHZ1, BRD4, VPS26B, LOC100422737, PGBD5, NUDT1, ARHGEF9, ECRG4, CALHM3, SH2B1, ITPRIP, MIB2, FOXD2, NAPG, ZC3H4
